# Pcd2 neuroblast

Organism: Drosophila melanogaster
Source: Alliance of Genome Resources curated wild-type expression

Neuroblast of the dorsal central protocerebrum (Urbach et al., 2003) that produces larval Kenyon cells that have their cell bodies in a relatively dorsal cluster (Kunz et al., 2012). It also produces non-Kenyon cells (Kunz et al., 2012).

Genes expressed here (1):
- tll (tailless): (embryonic stage 11, in situ reporter) PMID:12835380; (embryonic stage 9, in situ reporter) PMID:12835380; 1 more

Identifier: FBbt:00005865
Synonyms: MBNBd neuroblast
Parent terms: is a dorsal central protocerebral neuroblast; is a neuroblast MBp
